# xeroderma pigmentosum variant type

Organism: Xenopus tropicalis
Source: Alliance of Genome Resources disease annotations
Evidence codes: IEA electronic annotation

A xeroderma pigmentosum characterized by normal DNA excision repair, but defective postreplication repair that has material basis in mutations in the POLH gene on chromosome 6p21.1.

Associated genes (1):
- polh (polymerase (DNA directed), eta): implicated via orthology, IEA based on POLH (Hsa), Polh (Mmu)

Identifier: DOID:0110847
Synonyms: Photosensitivity with defective DNA synthesis; Xeroderma pigmentosum with normal DNA repair rates; XPV
Parent terms: is a xeroderma pigmentosum
